# spermatogenic failure 65

Organism: Xenopus tropicalis
Source: Alliance of Genome Resources disease annotations
Evidence codes: IEA electronic annotation

A spermatogenic failure characterized by male infertility due to asthenoteratozoospermia with severely reduced or absent progressive sperm motillity and multiple morphologic abnormalities of the flagella that has material basis in homozygous or compound heterozygous mutation in the DHND1 gene on chromosome 11p15.4.

Associated genes (1):
- dnhd1 (dynein heavy chain domain 1): implicated via orthology, IEA based on DNHD1 (Hsa)

Identifier: DOID:0112354
Synonyms: DNHD1-RELATED CONDITION; SPGF65
Parent terms: is a autosomal recessive disease; is a spermatogenic failure
